Organism: Saccharomyces cerevisiae
Source: UniBind robust binding sites
Method: ChIP-seq peaks with a well-placed motif match, within 500 bases of a transcription start site

Genes with a site, most supported first (36):
GCV3, TRN1, TFC3, BUD14, ADE1, YCR102W-A, YDR015C, DAD1, GCV1, ADE8, SIZ1, HIS1, CEM1, MET6, YER091C-A, IES5, YFL064C, ADE57, STR3, YKL111C, MET14, MTD1, SHM2, ILV5, YLR358C,
ADE13, ADE17, GID8, YMR135W-A, SNR83, MRPS17, GCV2, ADE4, ADE2, YPR002C-A, YNCP0008C

Transcription factor: BAS1 (Bas1p)
